Relations of Homo sapiens H3C12 in curated interaction databases, through Pathway Commons (part 2 of 2)

H3C12 interacts with NCBP1 (BioGRID) [PMID 36089195]; NCBP3 (BioGRID) [PMID 34079125, 36089195]; NCOR1 (BioGRID) [PMID 12840002]; NELFB (IntAct/BioGRID) [PMID 29568061, 36089195]; NEPNP (BioGRID) [PMID 26527279]; NFATC2IP (BioGRID) [PMID 36089195]; NFE2L2 (BioGRID) [PMID 31687081]; NFIA (IntAct/BioGRID) [PMID 29568061]; NFIC (IntAct/BioGRID) [PMID 29568061]; NFRKB (BioGRID) [PMID 36089195]; NHP2 (BioGRID) [PMID 36089195]; NIP7 (IntAct/BioGRID) [PMID 29568061]; NIPBL (BioGRID) [PMID 34079125, 36089195]; NKAPD1 (BioGRID) [PMID 36089195]; NKX2-1 (BioGRID) [PMID 36089195]; NMNAT1 (BioGRID) [PMID 36089195]; NOC2L (IntAct) [PMID 16322561]; NOC3L (IntAct/BioGRID) [PMID 29568061]; NOL4 (BioGRID) [PMID 36089195]; NOL6 (IntAct/BioGRID) [PMID 29568061]; NOL7 (BioGRID) [PMID 36089195]; NOP14 (BioGRID) [PMID 36089195]; NOP2 (IntAct/BioGRID) [PMID 29568061, 36089195]; NOP58 (BioGRID) [PMID 36089195]; NPAT (BioGRID) [PMID 36089195].
H3C12 interacts with NPM1 (IntAct/DIP/BioGRID) [PMID 16107701, 18259216, 20080577, 25349213, 26527279, 29568061 and 1 more]; NR1H4 (BioGRID) [PMID 15471871]; NR2C1 (BioGRID) [PMID 36089195]; NR2C2 (BioGRID) [PMID 30463901, 36089195]; NR3C1 (BioGRID) [PMID 27803151]; NSD1 (BioGRID) [PMID 25494638, 26912663, 34079125, 36089195]; NSD2 (IntAct/BioGRID) [PMID 19481544, 25281560, 25494638, 26912663, 34079125, 34271259 and 1 more]; NSD3 (BioGRID) [PMID 25494638, 26912663, 33361816, 34079125, 34271259, 36089195]; NSL1 (BioGRID) [PMID 36089195]; NSMCE1 (BioGRID) [PMID 36089195]; NSRP1 (IntAct/BioGRID) [PMID 26527279, 29568061]; NUDCD2 (IntAct/BioGRID) [PMID 29568061]; NUMA1 (IntAct/BioGRID) [PMID 29568061, 34079125, 36089195]; NUPR1 (BioGRID) [PMID 32780723]; NUSAP1 (IntAct/BioGRID) [PMID 25281560, 29568061, 34079125, 36089195]; NXF1 (BioGRID) [PMID 29395067]; ORC2 (IntAct/BioGRID) [PMID 29568061, 36089195]; ORC4 (BioGRID) [PMID 36089195]; ORC5 (BioGRID) [PMID 36089195]; OTUD4 (BioGRID) [PMID 26527279]; PABPC1 (BioGRID) [PMID 26527279]; PAF1 (BioGRID) [PMID 22451921]; PAK1 (BioGRID) [PMID 12151336]; PALB2 (BioGRID) [PMID 22193777, 32041954]; PARN (BioGRID) [PMID 29395067].
H3C12 interacts with PARP1 (IntAct/DIP/BioGRID) [PMID 20080577, 20504901, 24463511, 28190768, 29568061, 32937373 and 3 more]; PARP10 (BioGRID) [PMID 15674325]; PARP2 (IntAct/BioGRID) [PMID 25281560, 28190768, 28514442, 33961781]; PAX5 (BioGRID) [PMID 31941781]; PAXIP1 (BioGRID) [PMID 17925232]; PBRM1 (IntAct/BioGRID) [PMID 20368734, 25281560, 26527279, 29568061, 34079125, 36089195]; PCGF1 (IntAct/BioGRID) [PMID 25281560, 36089195]; PCGF6 (IntAct/BioGRID) [PMID 29568061, 36089195]; PCM1 (BioGRID) [PMID 26496610]; PCNA (BioGRID) [PMID 26527279, 33029857]; PCNP (BioGRID) [PMID 26527279]; PCYT1A (BioGRID) [PMID 36089195]; PDHA1 (IntAct/BioGRID) [PMID 29128334]; PDS5A (IntAct/BioGRID) [PMID 29568061, 36089195]; PDS5B (IntAct/BioGRID) [PMID 29568061, 36089195]; PELP1 (BioGRID) [PMID 15456770, 20442285, 20448663]; PES1 (IntAct/BioGRID) [PMID 29568061, 36089195]; PEX1 (IntAct) [PMID 32814053]; PFKFB2 (BioGRID) [PMID 26527279]; PFKFB3 (BioGRID) [PMID 26527279]; PHC1 (BioGRID) [PMID 36089195]; PHC3 (BioGRID) [PMID 36089195]; PHF1 (BioGRID) [PMID 21167174, 29846670]; PHF10 (BioGRID) [PMID 26527279]; PHF12 (BioGRID) [PMID 36089195].
H3C12 interacts with PHF14 (BioGRID) [PMID 36089195]; PHF19 (BioGRID) [PMID 23104054]; PHF2 (BioGRID) [PMID 36089195]; PHF20 (IntAct/BioGRID) [PMID 16415788, 22449972, 33097091]; PHF20L1 (IntAct) [PMID 16415788]; PHF3 (IntAct/BioGRID) [PMID 29568061, 36089195]; PHF5A (BioGRID) [PMID 26527279]; PHF8 (IntAct/BioGRID) [PMID 20208542, 20346720, 20421419, 20531378, 20548336, 20622853 and 2 more]; PHIP (IntAct/BioGRID) [PMID 25281560, 31911655, 34079125, 36089195]; PHKG2 (IntAct) [PMID 26496610]; PIAS1 (BioGRID) [PMID 34537242, 36089195]; PIAS2 (BioGRID) [PMID 36089195]; PIAS4 (BioGRID) [PMID 36089195]; PIGK (BioGRID) [PMID 36089195]; PIKFYVE (BioGRID) [PMID 26157143]; PIN4 (BioGRID) [PMID 36089195]; PINX1 (IntAct/BioGRID) [PMID 25281560, 29568061, 36089195]; PITX1 (BioGRID) [PMID 36089195]; PKM (IntAct) [PMID 24606918]; PMF1 (BioGRID) [PMID 36089195]; PMS1 (BioGRID) [PMID 36089195]; POGZ (IntAct/BioGRID) [PMID 29568061, 36089195]; POLA1 (IntAct/BioGRID) [PMID 29568061, 30104407]; POLD2 (IntAct/BioGRID) [PMID 29568061]; POLD3 (IntAct/BioGRID) [PMID 29568061].
H3C12 interacts with POLDIP2 (IntAct/BioGRID) [PMID 29568061]; POLR1E (BioGRID) [PMID 36089195]; POLR1G (IntAct/BioGRID) [PMID 29568061]; POP1 (IntAct/BioGRID) [PMID 29568061]; POU2F1 (BioGRID) [PMID 36089195]; PPIE (IntAct) [PMID 20541251]; PPIL1 (IntAct/BioGRID) [PMID 29568061]; PPIL2 (IntAct/BioGRID) [PMID 29568061]; PPM1B (BioGRID) [PMID 26527279]; PPM1D (BioGRID) [PMID 23828041]; PPM1G (IntAct/BioGRID) [PMID 29568061]; PPP1CA (BioGRID) [PMID 23828041]; PPP1CB (BioGRID) [PMID 23828041]; PQBP1 (IntAct/BioGRID) [PMID 29568061]; PRC1 (IntAct/BioGRID) [PMID 25281560]; PRDM15 (BioGRID) [PMID 36089195]; PRDM16 (BioGRID) [PMID 30462309]; PRDM2 (BioGRID) [PMID 15964548, 36089195]; PRDM6 (BioGRID) [PMID 16537907]; PRELID3A (BioGRID) [PMID 26527279]; PRIM1 (IntAct/BioGRID) [PMID 29568061]; PRKACB (BioGRID) [PMID 34244791]; PRKCA (BioGRID) [PMID 20228790]; PRKCB (IntAct/DIP/BioGRID) [PMID 20228790]; PRKDC (IntAct/DIP/BioGRID) [PMID 20080577, 20504901, 22404984, 24463511, 26527279, 29568061].
H3C12 interacts with PRKN (IntAct) [PMID 32814053]; PRMT1 (BioGRID) [PMID 22451921]; PRMT5 (BioGRID) [PMID 14559996, 15485929, 15670829, 22231400, 26527279, 35046516]; PRMT7 (BioGRID) [PMID 22231400]; PRPF3 (IntAct/BioGRID) [PMID 26527279, 29568061]; PRPF31 (BioGRID) [PMID 26527279, 36089195]; PRPF4 (BioGRID) [PMID 26527279]; PRRC2A (BioGRID) [PMID 26527279]; PSEN1 (IntAct) [PMID 32814053]; PSEN2 (IntAct) [PMID 32814053]; PSIP1 (IntAct/BioGRID) [PMID 9865721, 26912663, 29568061, 34079125]; PSMB3 (IntAct/BioGRID) [PMID 29568061]; PSMD4 (BioGRID) [PMID 26527279]; PTBP2 (BioGRID) [PMID 36089195]; PTCD3 (IntAct/BioGRID) [PMID 29568061]; PTPN6 (BioGRID) [PMID 35938192]; PUM3 (BioGRID) [PMID 36089195]; PUS7 (IntAct/BioGRID) [PMID 29568061]; PWP1 (IntAct/BioGRID) [PMID 29568061]; PWWP2A (BioGRID) [PMID 36089195]; PWWP3B (BioGRID) [PMID 26912663]; PXN (BioGRID) [PMID 34079125]; QSER1 (BioGRID) [PMID 36089195]; RAB11A (BioGRID) [PMID 37232246]; RAB14 (BioGRID) [PMID 36089195].
H3C12 interacts with RAB3B (BioGRID) [PMID 34079125]; RAC1 (BioGRID) [PMID 19961560, 36089195]; RACGAP1 (IntAct/BioGRID) [PMID 29568061, 34079125, 36089195]; RACK1 (BioGRID) [PMID 20410295]; RAD18 (IntAct/BioGRID) [PMID 24981860, 29568061, 36089195]; RAD21 (IntAct/BioGRID) [PMID 26527279, 29568061]; RAD23A (BioGRID) [PMID 36089195]; RAD23B (IntAct/BioGRID) [PMID 25281560, 36089195]; RAD50 (IntAct/BioGRID) [PMID 26527279, 29568061]; RAD51B (IntAct/HPRD) [PMID 14595808]; RAD54B (BioGRID) [PMID 36089195]; RADX (BioGRID) [PMID 36089195]; RAG1 (BioGRID) [PMID 21256161]; RAI1 (BioGRID) [PMID 36089195]; RALBP1 (IntAct/BioGRID) [PMID 31980649]; RALY (BioGRID) [PMID 24981860, 26527279]; RAN (IntAct/BioGRID) [PMID 21179020, 26527279]; RARA (BioGRID) [PMID 16107701, 18259216, 20080577, 25349213, 26527279, 29568061 and 1 more]; RB1 (BioGRID) [PMID 36089195]; RBBP4 (IntAct/DIP/BioGRID) [PMID 11850410, 14718166, 16622419, 16728976, 19410544, 19410545 and 9 more]; RBBP5 (IntAct/BioGRID) [PMID 29568061, 36089195]; RBBP7 (IntAct/DIP/BioGRID) [PMID 16622419, 19410544, 20080577, 25330109, 26527279, 29263092 and 2 more]; RBM10 (BioGRID) [PMID 26527279]; RBM17 (BioGRID) [PMID 26527279]; RBM25 (BioGRID) [PMID 26527279].
H3C12 interacts with RBM28 (IntAct/BioGRID) [PMID 29568061]; RBM34 (IntAct/BioGRID) [PMID 29568061, 34079125, 36089195]; RBMX2 (BioGRID) [PMID 36089195]; RBPJ (BioGRID) [PMID 36089195, 36129980]; RC3H1 (BioGRID) [PMID 30209976]; RCC1 (BioGRID) [PMID 20347844]; RCC2 (IntAct/BioGRID) [PMID 29568061]; RCHY1 (BioGRID) [PMID 34091597]; RCL1 (BioGRID) [PMID 26527279, 36089195]; RCOR1 (IntAct/BioGRID) [PMID 16079794, 17529991]; RECQL (IntAct/BioGRID) [PMID 25281560, 36089195]; RECQL5 (IntAct/BioGRID) [PMID 25281560, 36089195]; REEP5 (BioGRID) [PMID 34079125]; RET (IntAct/BioGRID) [PMID 26496610]; REXO4 (BioGRID) [PMID 34079125, 36089195]; RFC1 (IntAct/BioGRID) [PMID 25281560, 29568061, 34079125, 36089195]; RFC2 (IntAct/BioGRID) [PMID 29568061, 36089195]; RFC3 (IntAct/BioGRID) [PMID 29568061, 36089195]; RFC4 (IntAct/BioGRID) [PMID 29568061, 36089195]; RFC5 (IntAct/BioGRID) [PMID 29568061, 36089195]; RFX5 (IntAct/BioGRID) [PMID 25281560, 29568061, 36089195]; RFXANK (BioGRID) [PMID 36089195]; RFXAP (IntAct/BioGRID) [PMID 29568061]; RIF1 (IntAct/BioGRID) [PMID 29568061, 34079125, 36089195]; RING1 (BioGRID) [PMID 36089195].
H3C12 interacts with RIOK1 (BioGRID) [PMID 21081503]; RIOX2 (BioGRID) [PMID 31165872, 36089195]; RLF (IntAct/BioGRID) [PMID 25281560, 34079125, 36089195]; RNASEH2A (IntAct/BioGRID) [PMID 29568061]; RNASEH2B (IntAct/BioGRID) [PMID 29568061]; RNASEH2C (BioGRID) [PMID 36089195]; RNF11 (IntAct) [PMID 32814053]; RNF138 (BioGRID) [PMID 32451438]; RNF168 (BioGRID) [PMID 36089195]; RNF169 (IntAct/BioGRID) [PMID 25281560, 36089195]; RNF2 (IntAct/BioGRID) [PMID 29568061, 36089195]; RNF220 (BioGRID) [PMID 36089195]; RNF4 (BioGRID) [PMID 29180619]; RPA1 (BioGRID) [PMID 28107649, 34079125, 36089195]; RPA2 (BioGRID) [PMID 28107649, 34079125]; RPL10 (IntAct) [PMID 26496610]; RPL10A (IntAct/BioGRID) [PMID 29568061]; RPL13 (IntAct/BioGRID) [PMID 29568061]; RPL13A (IntAct/BioGRID) [PMID 29568061]; RPL14 (BioGRID) [PMID 26527279]; RPL17 (BioGRID) [PMID 26527279]; RPL19 (IntAct/BioGRID) [PMID 26527279, 29568061]; RPL24 (BioGRID) [PMID 26527279]; RPL26 (BioGRID) [PMID 26527279]; RPL27 (BioGRID) [PMID 26527279].
H3C12 interacts with RPL27A (BioGRID) [PMID 26527279]; RPL29 (IntAct/BioGRID) [PMID 26527279, 29568061]; RPL3 (IntAct/BioGRID) [PMID 29568061]; RPL31 (IntAct/BioGRID) [PMID 26527279, 29568061]; RPL32 (IntAct/BioGRID) [PMID 26527279, 29568061]; RPL35 (BioGRID) [PMID 26527279]; RPL36 (BioGRID) [PMID 26527279]; RPL36A (IntAct/BioGRID) [PMID 29568061]; RPL37A (BioGRID) [PMID 26527279]; RPL39 (IntAct/BioGRID) [PMID 26527279, 29568061]; RPL5 (IntAct/BioGRID) [PMID 29568061]; RPL6 (BioGRID) [PMID 30598506]; RPL7A (BioGRID) [PMID 26527279]; RPL8 (IntAct/BioGRID) [PMID 29568061]; RPN1 (BioGRID) [PMID 34079125]; RPN2 (BioGRID) [PMID 34079125]; RPP30 (IntAct) [PMID 29568061]; RPS10 (BioGRID) [PMID 26527279]; RPS12 (BioGRID) [PMID 26527279]; RPS14 (BioGRID) [PMID 26527279]; RPS17 (BioGRID) [PMID 26527279]; RPS18 (BioGRID) [PMID 26527279]; RPS20 (BioGRID) [PMID 26527279]; RPS21 (BioGRID) [PMID 26527279]; RPS26 (BioGRID) [PMID 26527279].
H3C12 interacts with RPS27A (BioGRID) [PMID 26527279, 33961781]; RPS28 (BioGRID) [PMID 26527279]; RPS6KA3 (IntAct/BioGRID) [PMID 10436156, 31980649]; RPS6KA5 (BioGRID) [PMID 15010469]; RPS7 (BioGRID) [PMID 26527279]; RPS9 (IntAct/BioGRID) [PMID 29568061]; RRBP1 (IntAct/BioGRID) [PMID 29568061]; RREB1 (BioGRID) [PMID 36089195]; RRP12 (IntAct/BioGRID) [PMID 29568061]; RRP15 (BioGRID) [PMID 36089195]; RRP1B (IntAct/BioGRID) [PMID 29568061, 36089195]; RSBN1 (IntAct/BioGRID) [PMID 29568061]; RSBN1L (IntAct/BioGRID) [PMID 29568061]; RSF1 (IntAct/BioGRID) [PMID 25281560, 28855339, 33961781, 34079125, 34786730, 36089195]; RSL1D1 (IntAct/BioGRID) [PMID 29568061]; RTF2 (IntAct/BioGRID) [PMID 29568061]; RUVBL1 (IntAct) [PMID 24463511, 29643506]; RUVBL2 (IntAct) [PMID 24463511, 29643506]; S100A6 (IntAct/BioGRID) [PMID 29568061]; SAMD1 (BioGRID) [PMID 36089195]; SARNP (IntAct/BioGRID) [PMID 29568061, 34079125]; SART1 (BioGRID) [PMID 26527279]; SATB1 (BioGRID) [PMID 36089195]; SBNO1 (BioGRID) [PMID 36089195]; SCAF11 (BioGRID) [PMID 36089195].
H3C12 interacts with SCMH1 (BioGRID) [PMID 36089195]; SCML2 (BioGRID) [PMID 36089195]; SDAD1 (IntAct/BioGRID) [PMID 29568061]; SENP6 (IntAct/BioGRID) [PMID 29568061]; SENP7 (BioGRID) [PMID 36089195]; SERBP1 (BioGRID) [PMID 26527279]; SET (IntAct/BioGRID) [PMID 15100215, 19358706, 29568061]; SETD1A (BioGRID) [PMID 19410543, 23453808, 23870121]; SETD1B (BioGRID) [PMID 17355966, 23870121]; SETD2 (BioGRID) [PMID 16118227, 27528607]; SETD7 (IntAct/BioGRID) [PMID 11779497, 12540855, 15525938, 16415881, 22403242]; SETDB1 (BioGRID/HPRD) [PMID 11252719, 11791185, 21243721, 32451438]; SETX (BioGRID) [PMID 36089195]; SF3A1 (BioGRID) [PMID 26527279]; SF3A2 (BioGRID) [PMID 26527279]; SF3A3 (BioGRID) [PMID 26527279]; SF3B1 (BioGRID) [PMID 26527279, 29764937]; SF3B2 (BioGRID) [PMID 26527279, 29764937]; SF3B3 (BioGRID) [PMID 26527279]; SF3B5 (BioGRID) [PMID 26527279]; SFMBT1 (BioGRID) [PMID 17599839]; SGF29 (IntAct) [PMID 21685874]; SGO1 (BioGRID) [PMID 36089195]; SGO2 (BioGRID) [PMID 36089195]; SH3GLB1 (IntAct) [PMID 32814053].
H3C12 interacts with SHCBP1 (IntAct/BioGRID) [PMID 29568061]; SHLD3 (IntAct) [PMID 29656893]; SHPRH (IntAct/BioGRID) [PMID 25281560, 28400511, 31434570, 34079125, 36089195]; SIN3A (IntAct/BioGRID) [PMID 29568061, 36089195]; SIN3B (BioGRID) [PMID 36089195]; SIRT1 (BioGRID) [PMID 19270680]; SIRT2 (BioGRID) [PMID 19270680, 19801601]; SIRT3 (BioGRID) [PMID 29136592]; SIRT6 (BioGRID) [PMID 34750509]; SIRT7 (BioGRID) [PMID 16618798]; SKIC8 (BioGRID) [PMID 22451921]; SLAIN2 (BioGRID) [PMID 26527279]; SLC16A11 (IntAct) [PMID 28666119]; SLC7A5 (BioGRID) [PMID 26944194]; SLFN11 (BioGRID) [PMID 33536335, 33863777]; SLX9 (BioGRID) [PMID 36089195]; SMARCA1 (IntAct/BioGRID) [PMID 16728976, 29568061, 34079125, 36089195]; SMARCA2 (BioGRID) [PMID 20011120]; SMARCA4 (BioGRID) [PMID 15616580, 20011120, 26527279, 34079125, 36089195]; SMARCA5 (IntAct/BioGRID) [PMID 11691835, 15616580, 23319141, 29568061, 34079125, 36089195]; SMARCAD1 (BioGRID) [PMID 36089195]; SMARCB1 (IntAct/BioGRID) [PMID 31759698, 36089195]; SMARCC1 (BioGRID) [PMID 26527279, 36089195]; SMARCC2 (IntAct/BioGRID) [PMID 26527279, 29568061, 34079125, 36089195]; SMARCD1 (BioGRID) [PMID 26527279].
H3C12 interacts with SMARCE1 (BioGRID) [PMID 26527279, 36089195]; SMC1A (IntAct/BioGRID) [PMID 26527279, 29568061, 36089195]; SMC3 (IntAct/BioGRID) [PMID 26527279, 29568061, 36089195]; SMC6 (IntAct/BioGRID) [PMID 25281560, 36089195]; SMCHD1 (IntAct/BioGRID) [PMID 25281560, 29568061, 34079125, 36089195]; SMU1 (IntAct/BioGRID) [PMID 29568061]; SNAI1 (IntAct/BioGRID) [PMID 20389281]; SNCA (IntAct/BioGRID) [PMID 32814053, 36634849]; SNRNP70 (BioGRID) [PMID 26527279, 29764937]; SNRPA (IntAct/BioGRID) [PMID 29568061]; SNRPA1 (BioGRID) [PMID 26527279]; SNRPC (BioGRID) [PMID 26527279]; SNRPD2 (BioGRID) [PMID 26527279]; SNRPD3 (BioGRID) [PMID 26527279]; SNRPG (IntAct/BioGRID) [PMID 29568061]; SNW1 (IntAct/BioGRID) [PMID 29568061]; SOX9 (BioGRID) [PMID 36089195]; SPAG7 (IntAct/BioGRID) [PMID 29568061]; SPATS2L (IntAct/BioGRID) [PMID 29568061]; SPDL1 (IntAct/BioGRID) [PMID 29568061]; SPEN (BioGRID) [PMID 34079125, 36089195]; SPHK2 (BioGRID) [PMID 19729656]; SPIN1 (BioGRID) [PMID 26527279]; SPINDOC (BioGRID) [PMID 26527279]; SPTAN1 (BioGRID) [PMID 26527279].
H3C12 interacts with SPTBN1 (BioGRID) [PMID 26527279]; SPTY2D1 (BioGRID) [PMID 33961781]; SQSTM1 (BioGRID) [PMID 34079125]; SRBD1 (IntAct/BioGRID) [PMID 25281560, 36089195]; SRCAP (IntAct/BioGRID) [PMID 24463511, 34079125, 36089195]; SRFBP1 (IntAct/BioGRID) [PMID 29568061]; SRP72 (IntAct/BioGRID) [PMID 29568061]; SRPK1 (BioGRID) [PMID 34079125]; SRRM1 (BioGRID) [PMID 36089195]; SRRM2 (BioGRID) [PMID 26527279]; SRSF7 (BioGRID) [PMID 26527279]; SSB (IntAct/BioGRID) [PMID 29568061]; SSBP1 (BioGRID) [PMID 26527279, 36089195]; SSR1 (BioGRID) [PMID 34079125]; SSRP1 (IntAct/BioGRID) [PMID 15616580, 24463511, 26527279, 28514442, 29568061, 33961781 and 1 more]; STAG1 (IntAct/BioGRID) [PMID 29568061, 36089195]; STAG2 (IntAct/BioGRID) [PMID 29568061, 36089195]; STAU1 (IntAct/BioGRID) [PMID 29568061]; STEEP1 (IntAct/BioGRID) [PMID 29568061, 36089195]; STK36 (BioGRID) [PMID 26527279]; STK38 (BioGRID) [PMID 26527279]; STK38L (BioGRID) [PMID 26527279]; SUMO3 (BioGRID) [PMID 36089195]; SUPT16H (IntAct/BioGRID) [PMID 24463511, 26527279, 28514442, 29568061, 33961781, 35320725 and 1 more]; SUPT20H (IntAct/BioGRID) [PMID 29568061].
H3C12 interacts with SUPT5H (BioGRID) [PMID 33961781]; SUPT6H (BioGRID) [PMID 26527279, 33961781]; SURF4 (BioGRID) [PMID 36089195]; SUV39H1 (IntAct/BioGRID/HPRD) [PMID 10949293, 11242053, 16409643, 16449642, 16858404, 33691908 and 1 more]; SUZ12 (IntAct/BioGRID) [PMID 24457600, 24981860, 34079125, 36089195]; SYNE3 (BioGRID) [PMID 34079125]; TADA2B (IntAct/BioGRID) [PMID 29568061]; TAF1 (IntAct/BioGRID) [PMID 14731392, 20393127, 29568061, 34056863, 36089195]; TAF15 (BioGRID) [PMID 8598932]; TAF1A (BioGRID) [PMID 15136563]; TAF1B (BioGRID) [PMID 15136563]; TAF2 (IntAct/BioGRID) [PMID 29568061]; TAF4 (IntAct/BioGRID) [PMID 26527279, 29568061]; TAF5 (IntAct/BioGRID) [PMID 29568061]; TAF6 (IntAct/BioGRID) [PMID 29568061]; TAF6L (IntAct/BioGRID) [PMID 29568061]; TAF9 (IntAct/BioGRID) [PMID 29568061]; TBL1XR1 (BioGRID) [PMID 36089195]; TBP (IntAct/BioGRID) [PMID 29568061]; TCF20 (BioGRID) [PMID 36089195]; TCOF1 (BioGRID) [PMID 26527279]; TDP2 (IntAct/BioGRID) [PMID 29568061]; TEAD1 (BioGRID) [PMID 36089195]; TECR (BioGRID) [PMID 36089195]; TFAP2A (BioGRID) [PMID 36089195].
H3C12 interacts with THAP7 (BioGRID) [PMID 15561719]; THBS1 (IntAct/BioGRID) [PMID 29568061]; THOC3 (BioGRID) [PMID 36089195]; THRAP3 (BioGRID) [PMID 26527279]; THYN1 (BioGRID) [PMID 36089195]; TIMELESS (BioGRID) [PMID 33961781, 36089195]; TLE3 (BioGRID) [PMID 28689657]; TLK1 (IntAct/BioGRID) [PMID 29568061]; TLK2 (BioGRID) [PMID 24981860]; TMA16 (BioGRID) [PMID 36089195]; TMA7 (IntAct/BioGRID) [PMID 29568061]; TMOD3 (BioGRID) [PMID 26527279]; TMPO (IntAct/BioGRID) [PMID 26527279, 29568061, 36089195]; TOMM70 (IntAct) [PMID 36217030]; TONSL (IntAct/BioGRID) [PMID 25281560, 26527279, 28514442, 29568061, 33961781]; TOP1 (IntAct/BioGRID) [PMID 20504901, 29568061, 34079125, 36089195]; TOP2A (BioGRID) [PMID 20504901, 34079125, 36089195]; TOP2B (BioGRID) [PMID 34079125, 36089195]; TOP3B (IntAct/BioGRID) [PMID 24981860]; TOPBP1 (BioGRID) [PMID 36089195]; TP53BP1 (IntAct/BioGRID) [PMID 16415788, 17190600]; TPM1 (IntAct/BioGRID) [PMID 29568061]; TPR (IntAct/BioGRID) [PMID 29568061]; TPX2 (IntAct/BioGRID) [PMID 29568061, 34079125, 36089195]; TRAF4 (BioGRID) [PMID 35895752].
H3C12 interacts with TRIM21 (BioGRID) [PMID 26527279]; TRIM24 (BioGRID) [PMID 21164480, 29021135, 29129908, 32677374, 34079125, 35332266 and 2 more]; TRIM28 (BioGRID) [PMID 20424263, 35969079]; TRIM29 (BioGRID) [PMID 26095369]; TRIM33 (BioGRID) [PMID 22196728, 36098557, 36430693]; TRIM36 (BioGRID) [PMID 34079125]; TRIM67 (BioGRID) [PMID 36215168]; TRIP12 (BioGRID) [PMID 34079125, 36089195]; TRIR (BioGRID) [PMID 36089195]; TRMT6 (BioGRID) [PMID 36089195]; TRMT61A (BioGRID) [PMID 36089195]; TRRAP (IntAct/BioGRID) [PMID 24463511, 29568061, 36089195]; TRUB1 (BioGRID) [PMID 36089195]; TSHZ3 (BioGRID) [PMID 36089195]; TSPYL5 (BioGRID) [PMID 35772497]; TSR1 (IntAct/BioGRID) [PMID 29568061, 36089195]; TSSK6 (BioGRID) [PMID 15870294]; TTR (IntAct) [PMID 32814053]; TUBA1B (BioGRID) [PMID 36089195]; U2SURP (BioGRID) [PMID 26527279]; UBB (IntAct) [PMID 21179020]; UBE2A (BioGRID) [PMID 24981860]; UBE2K (BioGRID) [PMID 32451438]; UBE2M (BioGRID) [PMID 28581483]; UBE2O (BioGRID) [PMID 36089195].
H3C12 interacts with UBN1 (IntAct/BioGRID) [PMID 24981860, 25281560, 29568061]; UBN2 (IntAct/BioGRID) [PMID 24981860, 25281560, 34079125]; UBR4 (IntAct/BioGRID) [PMID 29568061]; UBR7 (IntAct/BioGRID) [PMID 19410544, 25281560, 26527279, 28514442, 29568061, 30923315 and 4 more]; UBTF (BioGRID) [PMID 34079125, 36089195]; UHRF1 (IntAct/BioGRID/HPRD) [PMID 14993289, 17967883, 22064703, 22096602, 25281560, 29506131 and 12 more]; UHRF2 (BioGRID) [PMID 22064703, 28004105, 29506131, 34766381, 36089195]; UIMC1 (IntAct/BioGRID) [PMID 29568061, 36089195]; UNG (IntAct/BioGRID) [PMID 25281560, 36089195]; USP3 (IntAct/BioGRID) [PMID 25281560]; USP38 (BioGRID) [PMID 33240782]; USP39 (IntAct/BioGRID) [PMID 29568061, 36089195]; USP48 (IntAct/BioGRID) [PMID 25281560, 29568061, 33903120, 36089195]; USP7 (BioGRID) [PMID 32884836]; UTP3 (IntAct/BioGRID) [PMID 29568061]; UTP4 (BioGRID) [PMID 36089195]; VEZF1 (BioGRID) [PMID 36089195]; VPS72 (IntAct) [PMID 24463511]; VRK1 (IntAct/BioGRID) [PMID 25281560, 34079125, 36089195]; WAPL (IntAct/BioGRID) [PMID 29568061, 36089195]; WDR12 (BioGRID) [PMID 36089195]; WDR43 (BioGRID) [PMID 36089195]; WDR5 (IntAct/BioGRID) [PMID 15960974, 16600877, 16829959, 16829960, 16946699, 17041588 and 8 more]; WDR55 (IntAct/BioGRID) [PMID 29568061]; WDR70 (BioGRID) [PMID 36089195].
H3C12 interacts with WDR76 (IntAct/BioGRID) [PMID 25281560, 27248496, 31353912, 36089195]; WDR77 (BioGRID) [PMID 26527279]; WFS1 (IntAct) [PMID 32814053]; WIZ (IntAct/BioGRID) [PMID 29568061, 33961781, 34079125, 36089195]; WWC1 (BioGRID) [PMID 16684779]; XPC (IntAct/BioGRID) [PMID 25281560, 28514442, 33961781, 36089195]; XRCC1 (IntAct/BioGRID) [PMID 29568061, 33961781, 34079125]; XRCC5 (IntAct/DIP/BioGRID) [PMID 20080577, 20504901, 24463511, 26527279, 29568061, 34079125 and 1 more]; XRCC6 (IntAct/DIP/BioGRID) [PMID 20080577, 20504901, 21187428, 24463511, 25281560, 26527279 and 4 more]; YBX3 (BioGRID) [PMID 26527279]; YEATS4 (BioGRID) [PMID 29437725]; YPEL5 (BioGRID) [PMID 26527279]; YWHAB (BioGRID) [PMID 16246723, 25330109]; YWHAE (IntAct/BioGRID) [PMID 16246723, 19766566, 25330109]; YWHAG (BioGRID) [PMID 16246723, 25330109]; YWHAZ (IntAct/BioGRID) [PMID 16246723, 18418070, 19766566, 25330109]; YY1 (IntAct/BioGRID) [PMID 29568061, 36089195]; ZBTB10 (IntAct/BioGRID) [PMID 29568061, 36089195]; ZBTB24 (BioGRID) [PMID 32865561, 36089195]; ZBTB9 (BioGRID) [PMID 36089195]; ZC3H18 (BioGRID) [PMID 36089195]; ZC3H4 (IntAct/BioGRID) [PMID 29568061]; ZCCHC9 (BioGRID) [PMID 36089195]; ZDHHC17 (IntAct/BioGRID) [PMID 24705354]; ZEB2 (BioGRID) [PMID 36089195].
H3C12 interacts with ZFP1 (BioGRID) [PMID 36089195]; ZFP82 (BioGRID) [PMID 36089195]; ZFP91 (IntAct/BioGRID) [PMID 29568061, 36089195]; ZFR (IntAct/BioGRID) [PMID 29568061]; ZHX3 (BioGRID) [PMID 36089195]; ZKSCAN4 (IntAct/BioGRID) [PMID 29568061, 36089195]; ZKSCAN8 (IntAct/BioGRID) [PMID 29568061, 36089195]; ZMAT2 (IntAct/BioGRID) [PMID 25281560, 29568061, 34079125]; ZMYM2 (IntAct/BioGRID) [PMID 29568061, 36089195]; ZMYM3 (BioGRID) [PMID 36089195]; ZMYM4 (IntAct/BioGRID) [PMID 29568061, 36089195]; ZMYND11 (BioGRID) [PMID 26655721, 35705031]; ZMYND8 (BioGRID) [PMID 25593309, 26655721]; ZNF12 (BioGRID) [PMID 36089195]; ZNF131 (BioGRID) [PMID 36089195]; ZNF136 (BioGRID) [PMID 36089195]; ZNF146 (IntAct/BioGRID) [PMID 29568061, 36089195]; ZNF148 (BioGRID) [PMID 36089195]; ZNF174 (BioGRID) [PMID 36089195]; ZNF184 (BioGRID) [PMID 36089195]; ZNF226 (BioGRID) [PMID 36089195]; ZNF24 (BioGRID) [PMID 36089195]; ZNF257 (IntAct/BioGRID) [PMID 25281560]; ZNF280C (BioGRID) [PMID 34079125, 36089195]; ZNF280D (BioGRID) [PMID 34079125, 36089195].
H3C12 interacts with ZNF281 (IntAct/BioGRID) [PMID 29568061, 36089195]; ZNF292 (IntAct/BioGRID) [PMID 29568061, 36089195]; ZNF362 (BioGRID) [PMID 36089195]; ZNF384 (BioGRID) [PMID 36089195]; ZNF462 (BioGRID) [PMID 36089195]; ZNF512 (IntAct/BioGRID) [PMID 25281560, 29568061, 34079125, 36089195]; ZNF512B (IntAct/BioGRID) [PMID 25281560, 29568061, 34079125, 36089195]; ZNF521 (BioGRID) [PMID 31941781]; ZNF638 (IntAct/BioGRID) [PMID 29568061]; ZNF644 (IntAct/BioGRID) [PMID 29568061, 33961781, 34079125, 36089195]; ZNF680 (BioGRID) [PMID 36089195]; ZNF691 (IntAct/BioGRID) [PMID 29568061]; ZNF711 (IntAct/BioGRID) [PMID 25281560]; ZNF780A (IntAct/BioGRID) [PMID 29568061, 36089195]; ZNF8 (BioGRID) [PMID 36089195]; ZNF813 (BioGRID) [PMID 36089195]; ZNF830 (IntAct/BioGRID) [PMID 29568061]; ZNF845 (BioGRID) [PMID 36089195]; ZRANB1 (BioGRID) [PMID 35944360]; ZRANB2 (IntAct/BioGRID) [PMID 29568061]; ZSCAN18 (BioGRID) [PMID 36089195]; ZSCAN21 (IntAct/BioGRID) [PMID 29568061, 36089195]; ZSCAN26 (BioGRID) [PMID 36089195].
H3C12 is affected by double-stranded DNA (IntAct) [PMID 14681455, 21812398, 24311584].
H3C12 is in a complex with ACTB (CORUM) [PMID 17620012]; ASF1A (CORUM) [PMID 14718166, 15664198, 22407294]; ASF1B (CORUM) [PMID 14718166, 15664198]; BANF1 (CORUM) [PMID 17620012]; BANF2 (CORUM) [PMID 17620012]; C1QBP (CORUM) [PMID 17620012]; CDAN1 (CORUM) [PMID 22407294]; CHAF1A (CORUM) [PMID 14718166, 15664198]; CHAF1B (CORUM) [PMID 14718166, 15664198]; CHD4 (CORUM) [PMID 17620012]; CHEK2 (CORUM) [PMID 15664198]; CREBBP (CORUM) [PMID 15607978]; DNTT (CORUM) [PMID 12786946]; DNTTIP2 (CORUM) [PMID 12786946]; DPY30 (CORUM) [PMID 17620012]; EMD (CORUM) [PMID 17620012]; H1-1 (CORUM) [PMID 17620012]; H2AC20 (CORUM) [PMID 12786946]; H2AC4 (IntAct) [PMID 14681455, 21812398]; H2AC8 (IntAct) [PMID 14681455, 21812398]; H2AZ1 (IntAct) [PMID 14681455, 24311584]; H2AZ2 (IntAct) [PMID 14681455, 24311584]; H2BC11 (IntAct) [PMID 14681455, 21812398, 24311584]; H2BC21 (CORUM) [PMID 12786946]; H4C1 (IntAct/CORUM) [PMID 12786946, 14681455, 14718166, 15607978, 21812398, 22407294 and 2 more].
H3C12 is in a complex with H4C11 (IntAct/CORUM) [PMID 12786946, 14681455, 14718166, 15607978, 21812398, 22407294 and 2 more]; H4C12 (IntAct/CORUM) [PMID 12786946, 14681455, 14718166, 15607978, 21812398, 22407294 and 2 more]; H4C13 (IntAct/CORUM) [PMID 12786946, 14681455, 14718166, 15607978, 21812398, 22407294 and 2 more]; H4C14 (IntAct/CORUM) [PMID 12786946, 14681455, 14718166, 15607978, 21812398, 22407294 and 2 more]; H4C15 (IntAct/CORUM) [PMID 12786946, 14681455, 14718166, 15607978, 21812398, 22407294 and 2 more]; H4C16 (IntAct/CORUM) [PMID 12786946, 14681455, 14718166, 15607978, 21812398, 22407294 and 2 more]; H4C2 (IntAct/CORUM) [PMID 12786946, 14681455, 14718166, 15607978, 21812398, 22407294 and 2 more]; H4C3 (IntAct/CORUM) [PMID 12786946, 14681455, 14718166, 15607978, 21812398, 22407294 and 2 more]; H4C4 (IntAct/CORUM) [PMID 12786946, 14681455, 14718166, 15607978, 21812398, 22407294 and 2 more]; H4C5 (IntAct/CORUM) [PMID 12786946, 14681455, 14718166, 15607978, 21812398, 22407294 and 2 more]; H4C6 (IntAct/CORUM) [PMID 12786946, 14681455, 14718166, 15607978, 21812398, 22407294 and 2 more]; H4C8 (IntAct/CORUM) [PMID 12786946, 14681455, 14718166, 15607978, 21812398, 22407294 and 2 more]; H4C9 (IntAct/CORUM) [PMID 12786946, 14681455, 14718166, 15607978, 21812398, 22407294 and 2 more]; HAT1 (CORUM) [PMID 14718166]; HDAC1 (CORUM) [PMID 17620012]; HDAC3 (CORUM) [PMID 17620012]; HES1 (CORUM) [PMID 15607978]; HIRA (CORUM) [PMID 15664198]; HNRNPU (CORUM) [PMID 17620012]; IPO4 (CORUM) [PMID 14718166, 22407294]; KAT2B (CORUM) [PMID 15607978]; LMNA (CORUM) [PMID 17620012]; LMNB1 (CORUM) [PMID 17620012]; LMO7 (CORUM) [PMID 17620012]; MCM2 (CORUM) [PMID 17620012, 26186914].
H3C12 is in a complex with MCM4 (CORUM) [PMID 17620012]; MCM6 (CORUM) [PMID 17620012]; MED4 (CORUM) [PMID 17620012]; NASP (CORUM) [PMID 14718166, 15664198]; NMI (CORUM) [PMID 17620012]; NONO (CORUM) [PMID 15607978]; PARP1 (CORUM) [PMID 15607978]; POLR2A (CORUM) [PMID 15607978]; RB1 (CORUM) [PMID 17620012]; RBBP4 (CORUM) [PMID 14718166]; RBL1 (CORUM) [PMID 17620012]; RBL2 (CORUM) [PMID 17620012]; RCOR1 (CORUM) [PMID 17620012]; SAP130 (CORUM) [PMID 17620012]; SAP18 (CORUM) [PMID 17620012]; SMARCB1 (CORUM) [PMID 17620012]; SMARCC1 (CORUM) [PMID 17620012]; SMARCC2 (CORUM) [PMID 17620012]; SPTAN1 (CORUM) [PMID 17620012]; SRC (CORUM) [PMID 15607978]; SRSF1 (CORUM) [PMID 26186914]; ST13 (CORUM) [PMID 15664198]; TBL1XR1 (CORUM) [PMID 17620012]; TBL1Y (CORUM) [PMID 17620012]; TLE1 (CORUM) [PMID 9334241].
H3C12 is in a complex with TRIM28 (CORUM) [PMID 17620012].